# The canonical retinoid cycle in rods (twilight vision)

Organism: Homo sapiens
Source: miEAA, miRPathDB Reactome mature

microRNAs (3):
hsa-miR-4799-3p, hsa-miR-5588-5p, hsa-miR-4720-5p
